Organism: Homo sapiens
Source: RegNetwork

Targets (8):
CNOT7, RARA, THRA, PRMT1, CCNA2, THRB, HOXB9, CNOT8

Regulator: BTG1 (BTG anti-proliferation factor 1)
